Gene list: Norovirus Hu/GII-4/CGMH08/2006/TW full_polyprotein 1..1699
Species: Homo sapiens
Database: Enrichr library Virus-Host PPI P-HIPSTer 2020
Set type: human proteins that interact, or are predicted to interact, with a virus or viral protein
Resource: http://phipster.org/

Genes (52):
ABL1, APP, ATM, BAG3, BRCA1, CBX5, CD8A, CDK2, CSNK2A1, CTNNB1, CUL1, CUL3, DIAPH1, EP300, ESR1, EVL, EZR, F2, FASLG, FN1, GRB2, GSK3B, HSP90AA1, HSP90AB1, LILRB1,
MSN, NPM1, PKM, PLEC, SERPINF2, SFN, SQSTM1, SRC, SRPK2, STAT1, STAT3, SUMO2, TAP2, TERF1, TERF2, TP53, TRAF2, TRIB3, VARS1, VCAM1, VCP, YWHAB, YWHAE, YWHAG, YWHAH,
YWHAQ, YWHAZ
